# CAL-85-1

Organism: Homo sapiens
Source: Harmonizome dataset GDSC Cell Line Gene Expression Profiles
Set type: cell line
Association: gene-cell line associations by differential expression of gene across cell lines
Measurement: gene expression by microarray

disease: adenocarcinoma, breast (Cell Line Ontology, CLO_0002190)

High expression (214):
TEP1 METTL17 WFDC2 BICRA APEX1 SKIL PGC GCNT2 RARRES1 AHI1 LAMP1 MICALL1 TAX1BP3 TAPBP ADAR ACTL7B DUSP10 NINJ1 LRTOMT STRA6 PDXK CALML5 COMMD4 COMP TNP1
POU2F3 TRIOBP SLC39A2 PSORS1C2 GRN CTSH CHMP1A FSHR PACS1 NSDHL ARHGAP10 INHBC PTK7 TRIM17 CD177 PBXIP1 COL9A2 PSORS1C1 JMJD4 GSN ENTPD2 GABRP OLFM4 MFSD1 PLXNB2
BCAM APP TMEM127 LYPD3 EXOC3 PHYHIP COL18A1 TMUB2 PTGES2 OR1A2 PIEZO1 CDH5 S1PR5 SAMD4B TCF7L1 PINK1 MYD88 MTMR7 ABCC10 GUSB RAD1 GP9 IL3 PDGFB TBCCD1
TFRC MED22 C1QTNF1 TSPAN6 MAP3K6 IL5RA MBL1P TRPV1 APOB FBLN1 CYP7B1 OSGEP CTDSP2 GABARAP WNT6 PMF1 NDUFS6 ACOT11 PLSCR3 CNNM3 ALDOB WWP2 IGFALS CHRNA4 SLC1A6
CRYGA CCDC33 CTNS TEAD3 SYNGR1 PCDHB17P PICK1 CAMKK2 CMTM6 MCF2L CFH SPAG8 CYP11B2 PSAP LGALS9 CENPB TRAK1 PARP2 OR7C2 SPOCK2 H3-3A NUP62 PCDHGA10 SUN2 SCN2B
PTPRF AKAP10 TMEM63A ADGRF1 NCKIPSD REXO2 SLC28A3 CLEC7A SYT12 EFHD1 MINK1 GLB1 PADI2 MGP CACNG4 SMG5 TSPO NDRG4 HPSE2 CLCNKB GGT5 GPR157 MYF6 H2AC13 KCNE1
FOXL1 SHBG CABP2 NOSIP HOMER3 MAST4 PLSCR2 FOSB LUZP1 IL36R RPL37A CALR PPP4R1 LIMS2 HPR ADGRG1 PTPRK GZMH MAPRE1 RCAN3 GLB1L SMCP ALPP CLTA BAG1
MTCH1 FBLN2 BHLHE41 KRT83 CPZ SLC12A7 NAA40 GUCA1A CDRT4 MCF2 MEGF6 ABCB9 BEAN1 PRSS22 ING4 RIPOR1 MC1R TRIO SOX4 CD209 SOX18 EPHB2 CCDC70 MUC1 PTGIS
CFL1 ACTR1B CDH3 ZC3H12A NMB SNCAIP PROC TMED9 TCHH LILRP2 VAPA GPR17 CX3CL1 L1CAM

Low expression (225):
BCOR ELP3 CUL1 CNBP NDC1 RPL4 RIDA RPS3A CBLL1 BTF3 XPOT STRN3 EIF2S2 TSN WDR74 ATP5F1B ANKRA2 WDR12 VDAC2 ANKHD1 NOAZFP PREPL DNAJC13 SEL1L NACA
ABCE1 MRPL3 DDX50 SEC24B ARMC1 SUMO1 EEF1B2 OSBPL11 LIG3 RNF6 MTX2 ELK4 PPP2R5C MARK3 RRN3 TAF12 NDUFS3 DNM1L CNIH1 ANAPC1 GATB SLC25A28 AK2 SSB ATG16L1
ZC3H15 IBTK HSPA9 METTL5 PSMC3 PCBP2 ANAPC10 PCNP PTGES3 EIF4H DNAJA2 RACK1 PKD1 CGRRF1 MKLN1 PRDX3 MRPS22 ATP7B NEK1 AHCY RNF14 PRMT5 CENPC SPDL1 HSPE1
COX11 ING2 RPL24 BNIP1 KATNA1 FRG1 NSA2 GPALPP1 MAPKAPK5 CNTN5 HSPD1 MOB4 POLR3E CAPN7 SLC25A32 UQCRC2 CYCS TIMM23 SLC35A5 SSBP1 RCOR1 ITFG1 SMU1 GTF2A2 VDAC1
IARS2 PRMT3 PFDN5 EIF3M ZBTB11 KDM4A SRSF1 PSMC6 ARL5A SLC4A1AP RPL11 FBXW11 COPS2 UCHL5 GIT2 THAP1 AGPAT5 PSMA1 ZNF430 EIF3J RPL17 DMTF1 MGAT2 HOXB7 OLA1
DDX21 RBM12 SEC23A CUL3 FBXO38 TCP1 MOCS2 SYNJ1 SDAD1 CSTF1 TRIP12 ATP5MC3 INVS GMPR2 PTP4A3 MRPL19 PURA SUV39H2 ZSCAN32 RARS1 PDE6D ZBTB6 CSNK1G1 MSX2 HSP90AB1
ATP6V1B2 PIK3C3 AMZ2 TIMM17A MARCHF1 KLHL18 KLRG1 BMS1 CAMLG SF3B1 UBA5 TAF9 MBD5 AIMP2 FARP2 ZNF12 SLC25A6 KHK RPF1 NAA15 CAMK2B PRPF39 CDK7 UBE2D2 UQCRFS1
EIF2B2 ORC4 VLDLR ZC3H7A RPE DENND4A ASCC3 EEF1AKMT3 DDX1 GTF2E1 UBE2V2 UBE3A TTC4 ALG5 UBE2L3 AIMP1 RBM39 AQR METAP2 DBR1 OXA1L SACM1L ATG3 PHF20 SLC22A17
PPP1CC WAPL CPM ZNF227 PPP1R7 MRPL18 UQCRB RAB28 STIP1 LETMD1 CDK8 ARFGEF2 NUDT21 TERF2IP ANKRD10 CHD9 RNF113A DRG1 RPL36AL GCNT1 IPO7 NCOA6 DCTN5 STK16 TNFRSF4
